# spermidine binding

Organism: Rattus norvegicus
Source: Gene Ontology annotations
Aspect: molecular function
Evidence codes: IBA biological aspect of ancestor; IDA direct assay

Binding to spermidine, N-(3-aminopropyl)-1,4-diaminobutane.

Genes annotated directly (2):
- Sat1 (spermidine/spermine N1-acetyl transferase 1): enables, IDA PMID:11172929
- Satl1 (spermidine/spermine N1-acetyl transferase-like 1): enables, IBA

Identifier: GO:0019809
Parent terms: is a polyamine binding; is a cation binding
